Transcription factor: tin (tinman)
Organism: Drosophila melanogaster
Source: TFLink, small- and large-scale evidence

Targets (14):
- Him (Holes in muscle)
- tin (tinman)
- eve (even skipped)
- mid (midline)
- betaTub60D (beta-Tubulin at 60D)
- Mef2 (Myocyte enhancer factor 2)
- Sur (Sulfonylurea receptor)
- kn (knot)
- Dll (Distal-less)
- bap (bagpipe)
- svp (seven up)
- pnr (pannier)
- Tl (Toll)
- Hand (hand)
